ZNF746 (zinc finger protein 746)
Homo sapiens, ChEA3 tissue library, ovary

Content: genes co-expressed with the factor in samples of this tissue

Co-expressed genes (300):
EHMT1 POM121 ST3GAL2 BAZ2A MAU2 WDR90 TUBB8P9 CD22 UNKL ZBTB12 PRR12 SGSH RP11-1021N1.1 CIAO3 RP11-632K21.3 PNPLA7 AKNA RBM33 GLUD1P4 WDR13 CCDC88B IGHA1 MNT AXIN1 RASGRP2
SPMIP5 CCR6 RP11-1212A22.1 NEURL4 PKD1P1 SEPTIN5 NLRC3 D2HGDH CREBBP ZNF710 FBRS SYNPO2L PCDHGA1 CCL21 WASH6P TLE5 KMT2B WDR24 GGA2 NOTCH1 ADGRA2 PRKCB TUBGCP6 TRBC1 CASKIN1
SLC32A1 TMPRSS13 OBSCN CCDC88C PCNX3 HBA1 ADAMTS10 LDB1 DGKA NOL4L MMP9 BCL11B GOLGA7B ZNF446 RAB11B PIAS4 KCNC4 WNT4 TNRC18 VWF ZNF783 LIMD2 IFT140 TMC8 BANP
GSE1 KDM4B DTX1 FCGR2A CPNE1 RP11-362F19.2 AC006026.1 FBN3 TTYH3 MIB2 PPY2P TBC1D10C GOLGA2P7 TRAPPC5 RUSF1 SRCAP RP11-819M15.1 MCF2L2 CORO7 AC007279.2 ZNF362 SLC22A20P CACNA1H CSK RP11-694I15.7
REXO1 PTPRS DBP CRB2 FZR1 CTD-2318O12.1 ANKRD13D DVL3 RNH1 MS4A1 TSPAN11 OR52A1 STAB1 ZC3H12D RP11-768G7.1 GIMAP1 TCF3 SEPTIN1 STAT5A WDR74 PREX1 ATP13A1 GRK2 ZNF75A SLC5A10
MLLT6 STOML1 ATP2A3 AC006987.6 GAK IBA57 PRKD2 RP11-1109M24.13 CCDC78 VEGFB ARHGAP45 ZBTB12BP RP11-443I9.1 SLC2A7 TRIM73 FKBP4P6 IP6K2 CLCN7 CRYBA4 AHDC1 SLC7A10 SASH3 MSC KIF21B CPSF1P1
USP12PY AF186192.5 CLDN5 RP1-315G1.1 CARNS1 RP11-266I3.8 MTATP6P17 RP11-1100L3.4 LIMK1 AMPD3 RP11-747H12.3 PKD1P6 SIRAL2 GHC-1077H7.2 MTCYBP24 RBM22P6 RAI1 ATP5MGP2 MAPK9 OSBPL9P4 RP11-159H20.3 IL27 YJEFN3 FIZ1 RP11-115P21.1
CTDSP1 TELO2 SBF1 DOCK6 PLA2G12AP2 ARMC5 DNASE1 IGHVII-53-1 RP11-97F8.1 MTND1P3 RBM22P7 ATP4A RPL34P27 RPL19P1 CHRNB1 DNAAF8 DRAXINP1 HCFC1 ELOCP3 AC024082.3 H2BP1 RPL7P25 AC016739.2 RP11-164H5.1 RP11-521C20.1
CD19 TRRAP CICP7 CCDC142 SKIDA1 CCT7P1 NLRP1 RP11-22C8.1 KLF14 SRSF10P1 TBC1D28 CTD-2501B8.5 NOTCH3 DNAAF5 OPRL1 EHMT2 IKBKE CTB-133G6.1 TRPV6 ECEL1P3 PTDSS2 CLMN DVL2 FCMR CRHR2
ASPNAT SETD1B INSL6 RP11-379B18.1 FAHD2CP RPS3AP14 NGFR ENPP7P2 RPL7L1P12 NLRC5 RP11-478C6.1 CYBC1 NCOR2 SPACA7 OR2AG2 CTBP1 TBC1D24 NKD2 PNPLA6 RPL7L1P11 AC074019.2 NISCH SPN ZDHHC8 ARFGAP1
FBXL14 TMEM119 AICDA OR2S2 UBE2O GAD1 TIFAB PRMT2IP LRP5 NOP56 LLPAC-136A2.1 PPAN KIAA2013 SLN CHTF18 MTND2P5 SMARCE1P3 TLE2 MAPK8IP3 ZNF618 GRM4 CTC-458A3.1 AC141586.5 TSC2 NPEPL1
AGGF1P8 ADH7 SETD1A MTCL2 CTD-2290C23.1 FXYD6 ATCAY OR8B9P PHLDB1 MTND5P1 CDH20 CDC5L NRROS GIGYF1 LINC02898 CSAD ALKBH6 TBC1D17 USP26 VANGL2 MAP4K1 CSPG4P11 UBE2V1P9 RMND5B ADCY7
